# epithelial cell fate commitment

Organism: Bos taurus
Source: Gene Ontology annotations
Aspect: biological process
Evidence codes: IEA electronic annotation

The process in which the developmental fate of a cell becomes restricted such that it will develop into an epithelial cell.

Genes annotated directly (1):
- CHRD (chordin): involved in, IEA

Further genes annotated to more specific terms (2):
- DLL1 (delta like canonical Notch ligand 1)
- PROX1 (prospero homeobox 1)

Identifier: GO:0072148
Parent terms: is a cell fate commitment; part of epithelial cell differentiation
Child terms with annotated genes: endothelial cell fate commitment (2)
